PMC10015890-ADVS-10-2204177-s001.xlsx-stress Related Gene sets-BOROVIAK DIAPAUSE DN
Homo sapiens, Enrichr library Rummagene signatures

Study: PMC10015890
Set type: gene sets mined from supplementary tables of open-access papers
Resource: https://rummagene.com/

Labelled down (671):
AACS, AAMP, AAR2, AARS1, ABCB10, ABCB8, ABCC1, ABCF1, ABCF2, ABCF2-H2BK1, ABHD12, ACACA, ACACB, ACO2, ACTR1A, ADRM1, AGPAT4, AKT1, AKT1S1, ALAD, ALDH18A1, ALDOA, ALG8, ALPG, ALPI,
ALPP, AMN, AMOT, AMPD2, ANAPC10, ANGPTL4, ANKRD39, ANP32B, ANTKMT, AP2A1, AP2A2, AP2S1, APBA3, APOC2, APOM, APRT, APTX, ARF1, ARFIP1, ARFIP2, ARHGDIA, ARHGEF16, ARHGEF19, ARMC5, ARMC6,
ARPC1B, ARPC4, ARPC5, ARVCF, AS3MT, ATF6, ATOX1, ATP1A1, ATP5F1D, ATP5MC1, ATP5PO, AUP1, AXIN1, B3GNT7, B4GALNT1, BAD, BCAR1, BCKDK, BEND5, BOP1, BRMS1, BSPRY, BTBD6, BYSL, C8orf44-SGK3,
CAD, CALM1, CAPN1, CASP6, CASTOR1, CBR1, CCDC124, CCM2, CCND3, CCNE1, CD164L2, CD320, CDC34, CDC37, CDC42EP1, CDCA3, CDIPT, CDT1, CFL1, CGNL1, CHAF1A, CHCHD3, CHGA, CIB1, CITED1,
CITED2, CKAP4, CLDN6, CLDN7, CLIC3, CLPP, CLPTM1, CLTA, CNDP2, COL4A1, COL4A2, COMMD5, COPE, COX16, COX5B, CPN1, CPT2, CRELD2, CRIP2, CSK, CSRP1, CST3, CTSZ, CTU1, CUBN,
CYB5B, CYC1, CYP2S1, DAB2, DAD1, DARS2, DAZAP1, DBNL, DDOST, DDR2, DDX39B, DDX49, DDX56, DEDD2, DERA, DERL3, DGKZ, DHX34, DKK1, DNAAF10, DNMT3A, DNMT3B, DNPEP, DOHH, DOK2,
DOLPP1, DPH3, DPH3P1, DPP4, DPP9, DPPA3, DRAM1, DRG2, DTX2, DUS1L, DUS2, DUSP4, DUSP9, EEF1D, EFNB2, EFTUD2, EGFL7, EHD1, EIF1AD, EIF2B2, EIF3B, EIF3G, EIF3I, EIF5A, EIF5AL1,
EIF6, ELF3, ELOF1, ELOVL1, ELP5, EMB, EMC10, EMC8, EME1, ENGASE, ENO1, EPHA2, ERP29, ESRP2, ESRRA, ETF1, ETFB, ETHE1, EVA1A, EVA1B, EXOSC2, EXOSC4, FABP5, FABP5P3, FAHD2A,
FAHD2B, FAM234A, FASN, FASTK, FDPS, FECH, FHIP2B, FKBP11, FKBP2, FKBP9, FLVCR2, FOLR1, FRMPD1, FTH1, FXN, FYRD1, GADD45GIP1, GALK1, GATA4, GATA6, GDAP2, GDPD5, GEMIN7, GET4, GFER,
GGT1, GGT2P, GGT3P, GGTLC1, GGTLC2, GGTLC3, GLIPR2, GMPPA, GMPPB, GNA12, GNB2, GNE, GOT2, GPANK1, GPAT2, GPATCH11, GPD1L, GPN2, GPR137B, GPS1, GPX2, GPX3, GRB7, GRWD1, GSTO1,
GSTP1, GTF2F1, GUK1, GUSB, HDLBP, HEATR1, HGS, HILPDA, HM13, HMBS, HMG20B, HNF1B, HNF4A, HPDL, HPN, HSP90AB1, HSP90AB3P, HSPG2, IMPDH1, INO80E, INTS1, IPO4, IPO7, ISYNA1, ITFG2,
ITGA3, ITGA5, ITM2C, JAM3, JMJD8, JOSD2, JPT1, KCNK6, KDELR1, KDELR2, KIF18B, KLHDC3, KLRG2, KRT8, KRTCAP2, LAMA1, LAMB1, LAMC1, LDHA, LGALS4, LGMN, LMAN2, LMF2, LRP10, LRP2,
LRPAP1, LRRC59, LRRN4, LSR, LY6E, LYPLA2, MANF, MAP1LC3A, MAP2K2, MAP2K7, MAPKAPK3, MARCKSL1, MBD3, MDH2, MECR, MEF2D, METTL21A, MFGE8, MGAT1, MGST3, MIF, MMP15, MOGAT2, MON1A, MPP1,
MRI1, MRPL10, MRPL12, MRPL17, MRPL2, MRPL20, MRPL28, MRPL34, MRPL52, MRPL58, MRPS11, MRPS12, MRPS18A, MRPS25, MRRF, MRTO4, MTHFSD, MVD, MVK, MXD3, MYG1, MYL6, MYO1C, NAA10, NAA11,
NAA38, NABP2, NACC1, NANS, NCAPH2, NCKIPSD, NDUFA11, NDUFS8, NHERF1, NLE1, NME1, NME1-NME2, NME2, NME2P1, NMRAL1, NOL9, NOP53, NPL, NSMCE1, NSUN5, NSUN5P2, NT5C, NT5DC2, NTMT1, NUCB2,
NXT1, OAT, OGDH, OLA1, OSTC, OVOL2, P3H4, P4HA2, P4HB, PA2G4, PALM3, PANX1, PARP8, PCBP4, PDGFRA, PDIA6, PDXK, PEBP1, PELO, PFKL, PFN1, PGA3, PGA4, PGA5, PGAM1,
PGAM4, PGD, PGLS, PGP, PHC2, PHETA1, PHF5A, PHGDH, PIDD1, PIGO, PIK3R2, PIN1, PITHD1, PKM, PLA2G6, PLAAT3, PLAC1, PLAC8, PLBD2, PLEKHO1, PLOD2, PLOD3, PLPP2, PMF1, PMF1-BGLAP,
PMM2, PMVK, PODXL, POFUT2, POLDIP3, POLE3, POLR2C, POLR2H, POLR2I, POLR2L, POMP, PPA1, PPM1G, PPP1CA, PPP1R21, PPP2R1A, PPP2R5D, PPP5C, PRDX2, PRDX5, PRDX6, PREB, PRELID1, PRELID2, PRKAG1,
PRKAR2A, PRKCSH, PRMT9, PSAT1, PSMB10, PSMB3, PSMB4, PSMB6, PSMC3, PSMC5, PSMD13, PSMD3, PSMD6, PSMD8, PSME3, PSMG3, PSPH, PTGR1, PTH1R, PTPA, PTPN13, PTPN18, PUF60, PXK, PYCR1,
PYCR2, PYGO2, RAB11FIP4, RAB1B, RAB1C, RAB35, RAB3IL1, RBFA, RBM33, RCC1, RCC1L, RCE1, RCN3, REEP1, REXO4, RNPEP, RPL21, RPL36, RPL39L, RPL7A, RPLP0, RPLP0P6, RPLP1, RPN1, RPS6KC1,
RPS9, RPSA, RPSA2, RPUSD1, RRBP1, RRM2, RRP12, RRP7A, RRP7BP, RXRB, SAC3D1, SAMM50, SAYSD1, SCARB2, SCYL1, SCYL2, SDF4, SEC11C, SEC13, SEC61A1, SEC61B, SELENOW, SEMA4G, SERPINH1, SF3A2,
SGK3, SGSM1, SGTA, SH3BGRL3, SH3PXD2B, SHKBP1, SHMT2, SHROOM3, SIDT2, SIGMAR1, SLC16A13, SLC16A3, SLC19A1, SLC25A10, SLC25A11, SLC25A22, SLC25A4, SLC25A5, SLC29A1, SLC35B2, SLC37A4, SLC39A3, SLC43A3, SLC44A2, SLC44A3,
SLC46A1, SLC5A11, SLC61A1, SLC66A1, SLC7A6, SLC7A7, SMARCA4, SMARCD1, SMPD1, SMTN, SMYD5, SNF8, SNRPB, SNRPN, SNURF, SOAT2, SOD1, SORD, SPARC, SPART, SPNS1, SPR, SRM, SRPRB, SSNA1,
SSR4, STAG3, STARD10, STK40, STX17, STXBP2, SUPT5H, SURF4, SUSD3, SYS1, SYVN1, TAF1C, TALDO1, TBC1D7, TBCB, TBL2, TBL3, TCF25, TEAD4, TELO2, TEN1, TEPSIN, TFE3, TFPT, THOC3,
THOP1, TIMM13, TIMM50, TK1, TMBIM6, TMED1, TMEM109, TMEM120B, TMEM150A, TMEM191B, TMEM191C, TMEM214, TMEM219, TMEM248, TMEM9, TMEM97, TNFRSF12A, TOE1, TOMM40, TOR2A, TPI1, TPM1, TRAP1, TRAPPC5, TRIB3,
TRIM28, TRIM44, TRIP6, TRMT61A, TSLIG3A, TTLL1, TTLL4, TUBA1B, TUBA1C, TUBB, TUBB4B, TUBB6, TWF2, TXN2, TXNDC12, TXNDC5, TXNL4A, UBE2A, UBOX5, UQCRQ, URGCP, USP5, UTF1, UTP25, VAMP3,
VAMP8, VARS1, VCP, VIM, VPS37C, VPS51, VPS52, WARS1, WDR18, XPNPEP1, XPO4, YDJC, YIF1A, YIPF2, YIPF3, YKT6, ZCCHC17, ZDHHC12, ZFPL1, ZNRD2, ZYX
